# Photosensitivity of skin

Organism: Homo sapiens
Source: Enrichr library DisGeNET
Set type: genes associated with a disease
Resource: https://www.disgenet.org

Genes (72):
ABCB6, ALAS2, BLM, C4A, CPOX, CYBA, CYBB, DDB2, DHCR7, EPM2A, ERCC1, ERCC2, ERCC3, ERCC4, ERCC5, ERCC6, ERCC8, FDPS, FECH, FERMT1, GABRA1, GABRG2, GATA1, GJA1, GJB3,
GJB4, HERC2, IFIH1, KDSR, KRT1, KRT10, LIG4, MAGEL2, MKRN3, MKRN3-AS1, MVD, MVK, NCF1, NCF2, NCF4, NDN, NHLRC1, NPAP1, PCDH19, PCNA, PEPD, PMVK, POLH, PPOX, PWAR1,
PWRN1, RECQL4, RNF113A, SAMHD1, SCN1A, SCN1B, SCN2A, SCN9A, SLC17A9, SLC6A19, SNHG14, SNORD115-1, SNORD116-1, SNRPN, STXBP1, TP63, UROD, UROS, UVSSA, XPA, XPC, XRCC4
